Organism: Drosophila melanogaster
Source: FlyBase phenotype annotations (phenotypic class, or the anatomical structure affected)

Genes whose perturbation gives this phenotype (1):
- G6P (Glucose-6-Phosphatase): G6p<MI12250> PMID:30930040

Phenotype: descending neuron of the posterior brain DNp29
Adult neuropeptide F-expressing descending neuron belonging to the DNp group, having a large cell body in the posterior dorsomedial brain (Lee et al., 2006; Namiki et al., 2018). In the brain, it has neurites in the inferior and superior clamp, inferior bridge, cantle, superior lateral protocerebrum, posterior lateral protocerebrum, anterior and posterior ventrolateral protocerebrum, superior posterior slope, vest and gnathal ganglion (Namiki et al., 2018). It descends on the contralateral side of the cervical connective, fasciculates with the ventral medial tract of the ventral cervical fascicle, and innervates the intermediate and lower tectulum, abdominal neuromere and wing sensory neuropil (Namiki et al., 2018). There is one of these cells per hemisphere (Lee et al., 2006; Namiki et al., 2018).
Identifier: FBbt:00047662
Synonyms: adult NPF P1 neuron; DNp29; DNxn043; dorsomedial neuropeptide F (NPF) neuron; G6P[NPF] neuron; NPFP1
Parent terms: is a descending neuron of the posterior brain; is a adult NPF neuron
